GO term: proline dipeptidase activity
Species: Dictyostelium discoideum
Database: Gene Ontology annotations
Description: Catalysis of the reaction: H2O + a dipeptide with proline at the C-terminal = L-proline + a standard alpha amino acid.
Identifier: GO:0102009
Parent terms: is a dipeptidase activity
Aspect: molecular function
Evidence codes: IEA electronic annotation; ISS sequence or structural similarity

Genes annotated directly (1):
- pepD (peptidase D): enables, IEA; ISS
